# nicotinamide riboside metabolic process

Organism: Saccharomyces cerevisiae S288C
Source: Gene Ontology annotations
Aspect: biological process
Evidence codes: IDA direct assay; IGI genetic interaction

The chemical reactions and pathways involving nicotinamide riboside, the product of the formation of a glycosidic bond between ribose and nicotinamide.

Genes annotated directly (1):
- NRK1 (ribosylnicotinamide kinase): involved in, IDA PMID:15137942; IGI with QNS1 PMID:15137942

Further genes annotated to more specific terms (2):
- ISN1 (IMP 5'-nucleotidase)
- STD1 (Std1p)

Identifier: GO:0046495
Synonyms: N-ribosylnicotinamide metabolic process; nicotinamide riboside metabolism
Parent terms: is a pyridine nucleoside metabolic process
Child terms with annotated genes: nicotinamide riboside biosynthetic process (2)
